Organism: Homo sapiens
Source: Alliance of Genome Resources disease annotations
Evidence codes: IAGP association of genotype and phenotype; IEA electronic annotation

Associated genes (1):
- TBC1D20 (TBC1 domain family member 20): implicated, IAGP | implicated via orthology, IEA based on Tbc1d20 (Mmu)

Disease: Warburg micro syndrome 4
A Warburg micro syndrome that has material basis in autosomal recessive inheritance of homozygous or compound heterozygous mutation in the TBC1D20 gene on chromosome 20p13.
Identifier: DOID:0110719
Synonyms: micro syndrome 4; WARBM4
Parent terms: is a Warburg micro syndrome
